g-protein coupled adenosine receptor activity
Homo sapiens, Harmonizome dataset GO Molecular Function Annotations 2015

Combining with adenosine and transmitting the signal across the membrane by activating an associated G-protein; promotes the exchange of GDP for GTP on the alpha subunit of a heterotrimeric G-protein complex. (Gene Ontology, GO_0001609)

Link: http://amigo.geneontology.org/amigo/term/GO:0001609
Set type: molecular function

Genes (7):
ADORA1, ADORA2A, ADORA2B, ADORA3, P2RY1, P2RY11, P2RY12
